# autosomal recessive nonsyndromic deafness 109

Organism: Rattus norvegicus
Source: Rat Genome Database disease ontology annotations
Evidence codes: ISO sequence orthology

An autosomal recessive nonsyndromic deafness characterized by bilateral congenital severe to profound sensorineural hearing loss and vestibular dysplasia without balance or movement issues that has material basis in homozygous or compound heterozygous mutation in the ESRP1 gene on chromosome 8q22.1.

Genes annotated directly (1):
- Esrp1 (epithelial splicing regulatory protein 1): ISO from OMIM; ISO from ClinVar PMID:25741868

Identifier: DOID:0111639
Synonyms: autosomal recessive deafness-109; DFNB109; ESRP1-related condition; HEARING LOSS, AUTOSOMAL RECESSIVE 109
Parent terms: is a autosomal recessive nonsyndromic deafness
